Usher syndrome type 1G
Xenopus laevis, Alliance of Genome Resources disease annotations

An Usher syndrome type 1 that has material basis in caused by homozygous or compound heterozygous mutation in the USH1G gene on chromosome 17q25.

Identifier: DOID:0110834
Synonyms: USH1G; Usher syndrome type IG
Parent terms: is a Usher syndrome type 1
Evidence codes: IEA electronic annotation

Associated genes (2):
- ush1g.S (Usher syndrome 1G (autosomal recessive) S homeolog): implicated via orthology, IEA based on USH1G (Hsa)
- ush1g.L (Usher syndrome 1G (autosomal recessive) L homeolog): implicated via orthology, IEA based on USH1G (Hsa)
